# hsa-miR-4488

Organism: Homo sapiens
Source: DIANA-TarBase v9

Targets supported by PAR-CLIP (12):
EGR2, F8A1, HBP1, LCN6, LIMD2, NECAP1, PRC1, RUBCN, SERPINH1, TLNRD1, USP37, ZNF410

Targets supported by PAR-CLIP, sRNA-Seq (2):
PRKCSH, MT-CO1
